3'5'-cyclic nucleotide phosphodiesterase, conserved site
Homo sapiens, Harmonizome dataset InterPro Predicted Protein Domain Annotations

Link: https://www.ebi.ac.uk/interpro/entry/IPR023174
Set type: protein domain
Association: protein-protein domain associations by sequence similarity to domain signatures
Measurement: association by computational motif search

Genes (21):
- PDE10A (phosphodiesterase 10A)
- PDE11A (phosphodiesterase 11A)
- PDE1A (phosphodiesterase 1A)
- PDE1B (phosphodiesterase 1B)
- PDE1C (phosphodiesterase 1C)
- PDE2A (phosphodiesterase 2A)
- PDE3A (phosphodiesterase 3A)
- PDE3B (phosphodiesterase 3B)
- PDE4A (phosphodiesterase 4A)
- PDE4B (phosphodiesterase 4B)
- PDE4C (phosphodiesterase 4C)
- PDE4D (phosphodiesterase 4D)
- PDE5A (phosphodiesterase 5A)
- PDE6A (phosphodiesterase 6A)
- PDE6B (phosphodiesterase 6B)
- PDE6C (phosphodiesterase 6C)
- PDE7A (phosphodiesterase 7A)
- PDE7B (phosphodiesterase 7B)
- PDE8A (phosphodiesterase 8A)
- PDE8B (phosphodiesterase 8B)
- PDE9A (phosphodiesterase 9A)
